ZNF175 (zinc finger protein 175)
Homo sapiens, ChEA3 tissue library, brain

Content: genes co-expressed with the factor in samples of this tissue

Co-expressed genes (300):
CH17-333M13.1, CEACAMP9, PRG3, SNX18P27, RP11-56P9.6, RP11-300I6.5, RP11-561N12.6, SERPINC1, RLN1, IFNWP5, OR5BR1P, NATP, NIP7P3, OSTF1P1, RP11-95I19.2, CH17-248H7.3, CDCA4P1, OR52B6, DDX11L5, NDUFS5P1, DRICH1, AC108059.2, OGT, APAF1, MSH4,
ZNF564, MARCHF6, CWH43, FAM171B, CICP7, ANKRD10, RUBCN, MTCO2P19, ZIC2, FNIP1, FKTN, PABPC1P6, KRT18P14, ETV1, RGPD6, SMG1, JMJD1C, APOL4, RP11-834C11.12, TAOK1, BMS1P1, RP11-421E17.4, RP11-388K12.3, MYO1B, ANKRD28,
RP11-19P22.6, APC, FYTTD1P1, MMP16, USP34, EEF1A1P19, PJA2, PIKFYVE, OMP, GCFC2, PTPN4, ACSL3, VPS36, SEPTIN7, RP4-673D20.5, SUB1, PRSS29P, USP24, FAM30B, CEP170, CLUHP5, CPSF2, DST, CAPS2, TSPYL1,
MED23, ACSM2A, MYZAP, PCDHB18P, NAV3, FBXL3, HNRNPH2, RPA2, SH3RF1, UBR2, NR3C1, TOGARAM1, GRIA4, UBE2H, PIK3C3, CPEB3, DDX3X, CCDC88A, ABCC11, SWT1, MPDZ, BMPER, TRIM23, ITPRID2, RNF180,
ITGA6, COX6CP13, ASB3, JAK2, GPR137C, STAT2, DIP2B, MEGF10, DDX5, BMAL1, RSPRY1, CHD9, RELCH, ROBO2, ANKRD36BP2, LRRTM3, SHISA9, NBPF10, IBTK, C9orf72, CIB3, NFAT5, ADGRG3, BTAF1, MATR3,
ABCA6, CYCSP2, ZNF117, CEP350, RNF148, CLDN24, NCKAP1, HTN1, PRKY, DNAJA4, PRKCA, FOXRED2, FAR1, CPNE8, SPIN1, LSAMP, GLYATL1, RORA, MED12L, MRPL42, RBSN, CNTN4, PTPRG, PCMTD2, TRIM33,
SPAG9, IRF5P1, AC019084.7, VPS13C, HECTD1, UBA3, YPEL5, INTS2, EZH1, DZIP3, PON1, ZNF410, DOCK7, RP11-193I22.2, STX7, RP11-258C19.4, RNMT, FRYL, AHCTF1, ZDHHC17, RP11-163O19.11, RAB3GAP2, MACF1, PGGT1B, GOLGA8N,
SOX6, PHF11, RASAL2, ZSCAN22, OGA, ATXN1, KLHL24, ATG2B, B4GALNT2, VPS8, EEA1, ZSCAN30, ARHGAP21, NEK1, ZYG11B, OSBP, ARID4A, TARBP1, LYST, GOLGA8B, PCMTD1, HORMAD2, ADD2, PKD1P6, TCF12,
RFX3, CCDC30, BTBD1, SEC63, ATM, SCHIP1, STXBP5, MIB1, HSPA8, RP11-227D13.2, NLGN4X, EIF4A2, UBE4A, C2CD5, KRR1, SPATA6L, CORO2B, EPS15, ADGRD1, DGKG, XAF1, NPY2R, DAZL, TCAF2, SBF2,
SLC43A3, ZNF217, EIF4A1P1, ATF2, UBR3, TMEM182, USP9X, ANKRD20A19P, GRIA3, KCNK17, LPGAT1, SYNRG, SORBS1, DDX11L1, LMBRD1, TMEM245, MTSS1, SEMA6D, DOP1A, MAN2A1, FUT9, ANKIB1, LGI1, BLTP3B, MEX3C,
ANK2, ABCA5, HBP1, RAB2B, ARHGAP5, MAP2, FNTA, CENPC, ARHGEF12, AKAP11, AMER2, VPS41, SNX14, RDH16, TRAPPC3L, PLEKHA1, CLASP2, SLC25A27, CLN5, SLC35A5, TRAPPC11, ARHGAP12, MED13, LIFR, RP11-178D12.2,
SHC4, PTAR1, TNKS2, EDEM3, ANKRD63, NBPF14, SNX13, CYP2E1, SESN3, PDE4DIP, TMEM41B, ZDHHC21, NRXN1, DNAJB14, ZBTB41, RANBP2, ZNF292, ABI2, PPM1A, RP11-349G13.3, CALB1, GOLGB1, NECAP1, HMGN2P15, CAMSAP2
